Set: ZNF136
Species: Homo sapiens
Database: Harmonizome dataset Pathway Commons Protein-Protein Interactions
Description: zinc finger protein 136.  (NCBI Entrez Gene Database, 7695)
Link: http://www.ncbi.nlm.nih.gov/gene/7695
Set type: interacting protein
Association: protein-protein associations from low-throughput or high-throughput protein-protein interaction data
Measurement: association by data aggregation

Genes (9):
MAX, CEP70, MDFI, CCNDBP1, TAF1, PPP2R2B, MTUS2, MYC, UBC
